Relations of Homo sapiens USP35 in curated interaction databases, through Pathway Commons

USP35 interacts with AURKB (BioGRID) [PMID 29449677, 34438346]; BIRC3 (BioGRID) [PMID 35022505]; BIRC5 (BioGRID) [PMID 34438346]; BRPF1 (BioGRID) [PMID 36357379]; CDCA8 (BioGRID) [PMID 34438346]; FHIP1B (IntAct) [PMID 34882091]; FZR1 (BioGRID) [PMID 29449677, 36357379]; MAVS (BioGRID) [PMID 30410068, 36357379]; RRBP1 (BioGRID) [PMID 34618999]; SMURF2 (BioGRID) [PMID 36357379]; STING1 (BioGRID) [PMID 27801882, 32678307, 36357379]; TNIP2 (BioGRID) [PMID 26348204, 36357379]; TRIM54 (IntAct/BioGRID) [PMID 31391242]; TRIM55 (IntAct) [PMID 31391242]; TRIM63 (IntAct) [PMID 31391242]; TRIM67 (BioGRID) [PMID 36215168]; UBC (BioGRID) [PMID 29576527].